SIN3A K562 hg19
Homo sapiens, Enrichr library ENCODE TF ChIP-seq 2015

Set type: target genes near binding peaks of a transcription factor in ChIP experiments
Resource: http://genome.ucsc.edu/ENCODE/downloads.html

Genes (698):
RRP15, DCAF17, TSC1, MRPL30, HAGH, FBXW2, MED8, PRKDC, MRPS2, SLC30A1, ATP6V1C1, CMC2, MIMS1, ERCC5, PSD4, NEK8, DSTYK, SCLT1, TBC1D22A, LSM7, TNPO2, PPP1R7, SLC25A4, MATCAP2, TM9SF2,
CFAP61, DMXL1, SLC50A1, SLC25A14, AREL1, DYRK3, JUND, H1-10, H2BC12, TTF1, CFAP57, PRAME, DUT, CNST, IGHMBP2, FAM227B, TFB2M, JARID2, RPS12, MED28, CKS2, KLHL17, CLIC3, NOL8, PRELID2,
MAN2B2, NOC4L, ZNF513, NAPA, CTU2, ZCWPW1, ELOVL6, SRRM3, FOSL1, SEC14L5, GFPT1, RNASEH1-DT, NOCT, GOLGA7, NME7, NKAPD1, PANX1, DHDDS, PINX1, SPPL2B, WDR73, TRAPPC1, SLC25A10, EMC4, CCNT2,
TRAF7, UBE2G2, ULK3, WDPCP, PPA1, ID1, MAPK6, ZHX1-C8orf76, TRADD, ZNF451, NAT10, NDRG1, CNPPD1, DUS4L, RPL23AP7, RAD51, C8orf58, USP2, ADCK5, LOC729156, REST, MIR1292, IER3, RARS2, SESN1,
SSBP1, ZNF778, SPTY2D1, ZC3H10, TRIP12, RPL24, RECQL, TNFRSF10A-DT, PRKCB, PYCR3, GTF2E2, TBK1, WASHC2C, EXOSC7, ALDH1B1, ATP5PB, ZNF496, PRMT3, ZNHIT2, SPATA33, RBM39, HMGXB4, RCE1, THOP1, ARL4A,
ZCCHC9, SNORD25, BCAT2, USP30, SLC30A7, RPUSD4, SNHG9, NEUROD4, C6orf120, DNAAF1, RABL2A, LOC595101, RNU11, MCEE, DNAAF11, YES1, SOCS1, TMEM203, TP53INP1, OGT, ATP6V0A1, E2F3, PPIL4, DPY19L4, RPIA,
LOC100506714, MCOLN1, BBS1, METTL15, VPS26C, RNASEK, ZBTB11, NCBP1, IFT56, CWF19L1, ZNF622, IARS1, ADAT2, RAB3IL1, POLD3, ORC6, SLF1, CTR9, FBF1, ERAL1, ORAI2, SRP54, B4GALT2, SUPV3L1, BET1L,
LOC642852, GDAP2, UBXN1, TRAPPC6B, BANP, TAF11, PXK, MEPCE, LOC100506713, ING2, MIR718, GCN1, SF3A1, SLC38A12, CLTC, CDK6, SPRYD4, PDE12, IRAK1, NOP10, CEP95, SNORD49A, RING1, STK16, H1-10-AS1,
ENTPD5, CDK11B, INO80B-WBP1, ESF1, ARMC10, RPS16, TOR1A, LPIN1, RER1, KMT2E, KRT10, GLOD4, TSPYL6, PCCA, TOP3A, VTA1, FBXO22, PRR14L, VPS26A, MIR22HG, CMSS1, SLC36A1, HSDL1, ELP1, SETD6,
CEP43, FUS, PTRHD1, VPS50, CPEB4, FBXW8, PAICS, LOC728613, TMEM43, NPHP4, FCF1, MAP4K3, SHQ1, DUS2, EME2, TSN, TRMT61B, PMM2, RCOR3, CFAP65, PFDN4, SLC38A10, AP4B1, MRPL14, AP3D1,
ANAPC1, URM1, C12orf57, RAPGEF3, BTBD10, CFAP410, GPAM, RNASEK-C17orf49, C20orf96, LOC100505648, UQCR11, ATRAID, CENPW, EPG5, STEAP1, SURF6, FLJ40852, STK11IP, ERI2, CHPF, BATF2, BBOF1, TSEN54, SMPD2, HIF1A,
ICE2, MATCAP1, H2BC21, THOC6, COMMD9, WDR12, MYO18A, PDAP1, LOC388906, FKBP14, WDR55, EXOSC5, SLC39A11, MTHFD2, RHOBTB3, SYP, GLT8D1, MCM4, ASPSCR1, POR, NDUFAF7, POLR1F, LOC81691, RTF2, PARL,
ZC3H7B, INTS8, MRPL43, PUSL1, VPS41, PER1, KIF9, CIAPIN1, MPHOSPH10, SLC19A1, RMDN3, RSL1D1, CKB, TRAPPC2L, UFSP2, CSKMT, METTL26, TRIM52, NOL7, ANAPC4, THOC1, PAN3-AS1, SRPRA, LIG3, FBXO32,
RNMT, DDX51, ATG2B, ITPR1, ENDOV, B3GALT4, CSTF1, KLHL18, DNAJC25, ABCB8, CDADC1, KIF18A, THAP7-AS1, DNMT3A, H2AC13, SLX9, ZFAND1, SLC25A11, METTL1, NDUFS7, SNORA17A, SUPT4H1, POFUT2, POM121, ERCC6,
TEKT4P2, GRN, ZNF593, SLC38A7, LOC646762, KDM1A, CALB1, BABAM2, DARS2, MTFR2, SNX18, SNRPA1, MOCS3, ZMPSTE24, GPRASP3, PIGG, TRIAP1, MAPK8IP3, OGDHL, NUP50, FBXL9P, RABL2B, MDH2, LOC401052, INO80B,
GOLT1B, TK1, PLEKHA8, MRM3, CFAP58, DNTTIP1, PFDN5, TTLL1, CNOT4, MOK, C9orf78, EXOSC3, DRC4, ARFGAP1, DRC2, CCDC24, DNAAF5, CHLSN, DDX55, SLC25A1, LOC100131067, LOC100129726, ADK, EPOR, TRPC4AP,
HEATR1, DPH2, DTWD1, KIAA0319L, USP32, UFSP1, FBXL13, CASKIN2, DDX41, BCS1L, FADS1, VGF, FOXJ1, ZNF23, EDC3, CENPL, NR4A2, TNFRSF10A, ZPR1, GCDH, ANKRA2, AFMID, GPRIN1, LOC100507246, POLR2L,
RB1CC1, PUM3, CDK11A, HEMK1, ALG5, DPH3, BKGD, KAT2B, RMC1, WDFY1, ZNF837, BUD23, UBXN10, SPSB2, PHB2, RPS7, CDCA5, PNO1, LOC100272228, GPATCH4, PRPF19, NQO2, PFN1, FAM120B, PEX19,
MRPS21, BLZF1, SUDS3, KNOP1, ZNF396, ISG15, PET100, POLR3C, DHRS1, HEXA-AS1, NARS1, FAHD1, LHFPL5, PRDX2, CEBPZ, CERCAM, DCAF5, GABPB1-IT1, MAP3K11, NDOR1, LAMP1, KNTC1, TFPT, MRPS16, RPL30,
EIF2B1, KMT2E-AS1, PIERCE1, SPPL2A, RBM18, FASN, RPS13, BICDL1, PIK3C3, MDH1, DDX39A, ETFRF1, WFDC3, MRTO4, HEATR5A, HADHB, NOP9, UBA52, BBS5, POLDIP2, NOL6, LOC283922, ZNF426, PDSS1, NR1D1,
DPP7, SYVN1, EMC1, KIAA0825, MTF1, RPS26, DNAJB4, ULK1, CLK2, CYB5R4, SNORD60, GNAI3, RNF121, SUV39H2, ACTR6, LOC100294362, SLC35A2, CFAP210, SEZ6, PLA2G15, RCAN1, PXMP2, DNMT3B, NCAPG, PRKAG1,
ZNF408, CD164, PTPN23, MON2, TCP1, MRGBP, SPEF1, TACC3, CCDC121, MAGOHB, CFAP263, SAMSN1, TMEM127, EPB41, DXO, PPP1R13L, RABGGTB, COPE, MTDH, TXNDC5, BAX, DCTN5, ATRIP, CAPRIN1, C6orf52,
DDX21, TMEM131L, NDUFA13, DCPH1, S100PBP, GOLGA7B, RAB22A, YPEL3, ANKS1A, PLEKHJ1, COMMD4, SPAG7, NAT9, SLC4A2, UHRF2, PALB2, GATC, HEXIM2, HPS1, CSTB, LOC100129716, LETM1, CTNNB1, PCSK7, KANSL2,
RUNDC3A, TRMT13, SIRAL1, EOLA2, KLHL22, LOC100499227, LOC100129387, TMEM150A, TPH2, ERCC6L2-AS1, G6PC3, ATXN1L, LDLR, CCDC57, RWDD1, SRSF11, RAB35, PIGA, COQ9, TRIP4, EMG1, MID1IP1, URB1, MRPS17, AP5Z1,
LRRC40, TRMT2A, RPUSD2, LLPH, PEX12, EXD2, FSIP1, SNX8, SPTLC1, LINC00115, CHAC1, TMEM208, CHFR, IPPK, PACRGL, DDX47, RPSA, LOC100131564, GINM1, LOC100130950, FPGS, ZNF142, MBTPS1, ATIC, UBAC2-AS1,
RTF1, SGTA, CCNL2, MAPK15, RRP9, IFT43, RSF1, FASTKD4, GTF2H3, ZNF581, CEP162, RSAD1, FRG1, MRPS34, ZNF324B, GALK2, DR1, POFUT1, MIR3175, GNS, DNAJC25-GNG10, HSF1, SCO2, NEK2, ZNF7,
DNAJC16, TFAP4, GGNBP2, POLR2I, MIR212, ZCCHC4, ZFYVE1, ELOF1, OGFOD3, WASHC2A, DFFA, SNHG32, KLHL12, WWP2, MRPL21, WDR77, RNF166, FKBPL, LYRM4, CCDC34, SNHG5, APOO, FANCD2, FANK1, HEATR5B,
CPSF1, CDK7, ZNF783, PTPN1, IQCC, TRMT1, ZNF766, H2BC7, RFC2, IQUB, SLC9A1, SRM, ZNF696, RETREG2, LOC641298, CDT1, AP3M1, H2BC15, HAGHL, VPS53, NCKAP5L, YKT6, TFIP11
